Gene list: Lobar Pneumonia
Species: Homo sapiens
Database: Harmonizome dataset DisGeNET Gene-Disease Associations
Link: https://www.disgenet.org/browser/0/1/0/C0032300
Set type: disease
Association: gene-disease associations curated from genetic association studies
Measurement: genetic association by data aggregation from genome-wide association and other genetic association studies

Genes (136):
PARP1, CCL19, IFNG, CXCL9, CHI3L1, PF4, NLRP3, ABCF1, PTGS1, SELPLG, CRP, PTGS2, LNPEP, AIMP2, CD40LG, CXCR3, CXCL1, MT-CO2, IRGM, CCL20, SLC52A1, SERPINE1, POLDIP2, CXCR2, IL6,
HACD1, MAPK1, TLR4, RPL22, IL1R1, IL1A, PGLYRP4, TGFB1, CCR2, AHSA1, SPP1, IL6ST, CCL17, IRAK3, CCL4, PROCR, IL17RA, UROD, CALCA, AGRP, PKD1, IL5RA, BRD4, LEP, ITGB2,
IL17A, TLR3, IL4, CASP1, ANGPT2, TNF, LEPR, TFPI, MBL2, CCL11, IL1R2, CCR9, CCR1, CRK, CCL8, CCL24, TNFRSF1B, IL2RB, IKBKB, GRAP2, GABPA, IL27, AGT, CCL2, CDKN3,
CCL7, SIRT1, S1PR2, PTAFR, POMC, IL33, IL37, SPHK1, SERPINB6, ITLN1, NFE2L2, CAP1, IL22RA2, CX3CL1, TFF2, IBTK, SORBS1, TNFRSF1A, MYLK, NR1I2, CSF2, CCL22, RNF19A, TRIP10, EGR1,
IL13, POTEF, DOCK3, TLR2, CCR6, AHR, ELANE, MAPK14, PGLYRP3, ANGPTL4, IL22, CEBPD, PPBP, F2RL1, PLG, CXCL10, NLRC4, IL17D, MED1, IL18, ACTB, LCN2, PYCARD, ITGAM, HMOX1,
CCL5, IL1B, CXCL5, MYDGF, ARTN, PEBP1, TREM1, HMGB1, MYD88, MT-CO1, STS
